Organism: Xenopus laevis
Source: Alliance of Genome Resources disease annotations
Evidence codes: IEA electronic annotation

Associated genes (2):
- gnb1.S (guanine nucleotide binding protein (G protein), beta polypeptide 1 S homeolog): implicated via orthology, IEA based on GNB1 (Hsa)
- gnb1.L (guanine nucleotide binding protein (G protein), beta polypeptide 1 L homeolog): implicated via orthology, IEA based on GNB1 (Hsa)

Disease: autosomal dominant intellectual developmental disorder 42
An autosomal dominant intellectual developmental disorder that has material basis in an autosomal dominant mutation of the GNB1 gene on chromosome 1p36.33.
Identifier: DOID:0070072
Synonyms: autosomal dominant mental retardation 42; autosomal dominant non-syndromic intellectual disability 42; GLOBAL DEVELOPMENTAL DELAY-NEURO-OPHTHALMOLOGICAL ABNORMALITIES-SEIZURES-INTELLECTUAL DISABILITY SYNDROME; INTELLECTUAL DISABILITY, AUTOSOMAL DOMINANT 42; MRD42
Parent terms: is a autosomal dominant intellectual developmental disorder
